Transcription factor: E2F1 (E2F transcription factor 1)
Species: Homo sapiens
Database: ChEA3 tissue library, cervix
Content: genes co-expressed with the factor in samples of this tissue

Co-expressed genes (300):
THOP1 CDK16 CHAF1A STK32C INPPL1 ZNF672 LRRC61 EEFSEC MCM2 MCM5 EMD EIF3B ARAF KIF22 NPR1 ULK1 NEURL1 NUDT8 SETD1A HSD17B1P1 ANO8 CPSF7 ABCA2 GHDC DNAAF5
MED12 USP21 RPAP1 RP11-5A19.5 MRM1 LAS1L INO80E DNAJA3 PPP1R26 SLC27A3 RBM10 OTUD5 MISP CCNO ENTR1 XPO6 PRICKLE3 PELP1 LRP5 FARSA SAC3D1 NCKIPSD TAOK2 DHX37 HMG20B
MESP1 ZNF592 IMPA2 CLUH RAP1GAP CNNM3 MCM7 SCARB1 GTPBP3 DYNC2I2 EXOSC5 MAP3K10 DAZAP1 B4GALT7 ATXN2L POLD2 NPEPL1 DHX30 MFSD12 SLC6A9 NT5M HAUS7 C1QL1 NLRX1 ENDOG
NDUFV1 SARS2 ELK1 SLC19A1 POLD1 CDAN1 ZNF768 ADGRE5 DOT1L SUV39H1 USP19 ZMYND19 CCHCR1 POC1A ZNF384 SAMD10 PTBP1 PRSS21 CERS1 NOXA1 ILF3 INCENP ATP13A1 PAQR4 PCIF1
TAB1 SPPL2B MADD GTSE1 TEAD4 NPHP4 PRPF19 GARIN5A CRIP1 FOXM1 TJAP1 SLC16A8 CFAP119 EVPLL NPRL3 APEX2 PREB OSBP2 NOL3 ABHD14B TCEA2 CCR10 RP11-259G18.1 FGD1 WHRN
POLR3E TIMELESS UBA1 ZBTB12 PPP5C FBN3 CENPT PODXL REPIN1 PODXL2 DPH2 ITPKA SOX12 ASF1B AGPAT2 CCDC22 TLCD3A GRIN1 HACL2 COASY DDX54 PPME1 PRKCSH RUSF1 FBXL16
AGAP3 TTLL12 LIG1 DNM2 TCOF1 ATG9A MEN1 SAMD1 ARMC6 DDIT4 RP11-5P18.10 ACD ZNRF2P1 ASPHD1 TMEM214 NOC2L ABCD1 KLHDC3 TIMM17B FEN1 RNF40 ZNF653 AKAP1 RNASEH2A XXYLT1
PRDX2 ALG1L6P ZMIZ2 UCN SCAP POLG UBE2O RNF220 TENT4A ZNF580 FPGS ZNF865 CLN6 TCF3 ZFYVE19 PRR14 NR2F6 FAM131C MAP4 RCOR2 SIK1 HDHD5 ADAMTS7P3 ARRDC2 GORASP1
SENP3 TRAP1 ESRRA OGDH NLE1 PYCR2 VSIG10L SPINDOC TAF6 RP4-583P15.15 PPAN B4GALT2 ANKRD52 CYBA RPP25 TAFAZZIN MCM3 DEAF1 KCTD15 SRCAP TMEM9 MTA1 RAD23A RAVER1 TBC1D25
P2RX5 EXOC3 RP13-128O4.3 PARP3 SLC27A4 IPO9 RPRML COLGALT1 FSTL3 IGHMBP2 SLC16A5 CSNK1G2 PTPN23 DDX41 ECE2 FA2H PIERCE1 CCDC71 CDC42EP1 DPM2 STX10 NCLN RP11-666O2.5 SCAMP3 HROB
DVL1 KIFC1 USP20 UCK2 SNRNP200 PKN3 CC2D1A PFKP BBLN TTC9B CLK2 NUP188 AMHR2 C15orf62 PEMT NFKBIL1 RNF44 SIX2 UBE2M SCNN1D KAT2A THEM6 SMARCA4 AMH QSOX2
PACSIN3 SH3BP5L SMIM45 TUBG1 CLDND2 TMEM161A LHPP TREX1 UCKL1 NDUFS8 G6PD PYCR1 PITPNM3 ALDOA DROSHA AAAS NEURL2 OSBPL7 SEMA3B NELFB VKORC1 ATAD3A IDH3G COL4A5 SLC25A39
